Organism: Sus scrofa
Source: Gene Ontology annotations
Aspect: biological process
Evidence codes: IBA biological aspect of ancestor; IEA electronic annotation

Genes annotated directly (3):
- PPP3CA (protein phosphatase 3 catalytic subunit alpha): involved in, IEA
- PPP3CB (protein phosphatase 3 catalytic subunit beta): involved in, IEA; IBA
- PPP3CC (protein phosphatase 3 catalytic subunit gamma): involved in, IEA

Further genes annotated to more specific terms (7):
- AKAP5 (A-kinase anchoring protein 5)
- NFAM1 (NFAT activating protein with ITAM motif 1)
- NFAT5 (nuclear factor of activated T cells 5)
- NFATC1 (nuclear factor of activated T cells 1)
- NFATC2 (nuclear factor of activated T cells 2)
- NFATC3 (nuclear factor of activated T cells 3)
- NFATC4 (nuclear factor of activated T cells 4)

GO term: calcineurin-mediated signaling
Any intracellular signal transduction in which the signal is passed on within the cell by activation of a transcription factor as a consequence of dephosphorylation by Ca(2+)-activated calcineurin. The process begins with calcium-dependent activation of the phosphatase calcineurin. Calcineurin is a calcium- and calmodulin-dependent serine/threonine protein phosphatase with a conserved function in eukaryotic species from yeast to humans. In yeast and fungi, calcineurin regulates stress signaling and cell cycle, and sporulation and virulence in pathogenic fungi. In metazoans, calcineurin is involved in cell commitment, organogenesis and organ development and immune function of T-lymphocytes. By a conserved mechanism, calcineurin phosphatase activates fungal Crz1 and mammalian NFATc by dephosphorylation and translocation of these transcription factors to the nucleus to regulate gene expression.
Identifier: GO:0097720
Synonyms: calcineurin-mediated signalling
Parent terms: is a calcium-mediated signaling
Child terms with annotated genes: calcineurin-NFAT signaling cascade (9)
